Yaba-like disease virus 136R protein (gene: 136R)
Homo sapiens, Enrichr library Virus-Host PPI P-HIPSTer 2020

Set type: human proteins that interact, or are predicted to interact, with a virus or viral protein
Resource: http://phipster.org/

Genes (127):
RBL1, IFNA5, ARRB2, MYLK, CEACAM21, CRTAM, LSAMP, FLNA, IFNA4, FER, SFN, SIGLEC1, KAZALD1, RB1, CEACAM16, KIR3DS1, LILRB5, NRG1, VSIG10, LINGO1, MYBPC2, ROR2, OBSL1, IGSF5, MYPN,
CD8A, APP, YWHAZ, SIRT1, VEGFB, EZR, IFNW1, HLA-DRB3, EPS15, IGSF22, IGSF9B, HGS, EP300, YWHAQ, FLNB, YWHAB, DCC, DSCAML1, CUL3, SRC, ROBO1, YWHAG, TRB, FCRLA, VARS1,
IFNA17, PTPRF, NEO1, STAT3, PSMD4, SPEG, IFNA21, CUL1, STAT1, MYOM2, UBD, ALPK2, LRFN4, CNTN4, HMCN1, YWHAH, PTPRD, EPHA7, VCPIP1, MYH9, SMAD3, HMCN2, ARHGEF4, IGSF10, DCN,
NPM1, TRA, PFAS, B2M, ROBO2, GRB2, MYBPC3, PTPRS, CNTN5, ITGA4, LILRB1, PRTG, SQSTM1, FN1, IL18BP, YWHAE, EGFR, MSN, MYOM1, SRPK2, LRRC24, RAPH1, NCAM2, UBC, TRGV3,
TTN, MYBPHL, SIGLECL1, CRLF2, CADM2, NPHS1, HLA-DRB1, OBSCN, LILRB2, MYOT, ATP1B1, MYBPC1, MUSK, IGSF9, ALPK3, IFNA14, IL1R2, PALLD, FGF7, IFNA6, SDK2, HEPACAM, IFNA10, ADRB2, NRG2,
VCAM1, SUMO2
